Organism: Homo sapiens
Source: HGNC gene groups

Members (66):
- RAB29
- RAB32
- RAB2A
- RAB27B
- RAB26
- RAB8A
- RAB25
- RAB39B
- RAB19
- RAB36
- RAB11A
- RAB4B
- RAB40A
- RAB30
- RAB40B
- RAB22A
- RAB1A
- RAB34
- RAB3C
- RAB24
- RAB28
- RAB7A
- RAB20
- RAB33A
- RAB6A
- RAB15
- RASEF (RAS and EF-hand domain containing)
- RAB9B
- RAB6B
- RAB2B
- RAB5B
- RAB18
- RAB44
- RAB7B
- RAB41
- RAB6D
- RAB11B
- RAB3D
- RAB3A
- RAB13
- RAB8B
- RAB43
- RAB39A
- RAB31
- RAB23
- RAB37
- RAB1B
- RAB14
- RAB4A
- CRACR2A (calcium release activated channel regulator 2A)
- RAB33B
- RAB27A
- RAB6C
- RAB12
- RAB40C
- RAB10
- RAB3B
- RAB35
- RAB42
- RAB5C
- RAB21
- RAB5A
- RAB1C
- RAB38
- RAB17
- RAB9A

Gene group: RAB, member RAS oncogene GTPases (RAB)
The Rab family of proteins is a member of the Ras superfamily of monomeric G proteins. Rab GTPases regulate many steps of membrane traffic, including vesicle formation, vesicle movement along actin and tubulin networks, and membrane fusion. These processes make up the route through which cell surface proteins are trafficked from the Golgi to the plasma membrane and are recycled. Surface protein recycling returns proteins to the surface whose function involves carrying another protein or substance inside the cell, such as the transferrin receptor, or serves as a means of regulating the number of a certain type of protein molecules on the surface. References: PMID:22022256.
Identifier: HGNC group 388
Parent terms: subgroup of Ras small GTPase superfamily
